Organism: Homo sapiens
Source: KEA3, KinomeScan library
Content: kinases bound by a drug in KINOMEscan assays

Kinases bound (268):
AAK1, ABL1, ABL2, ALK, AMPK, AURKA, AURKB, AURKC, AXL, BLK, BMP2K, BTK, BUB1, CAMK1, CAMK1D, CAMK1G, CAMK2A, CAMK2B, CAMK2G, CAMKK2, CDK17, CDK4, CDK7, CDKL1, CDKL2,
CHEK1, CHEK2, CHUK, CIT, CLK1, CLK2, CLK3, CLK4, COQ8B, CSF1R, CSK, CSNK1A1, CSNK1A1L, CSNK2A1, CSNK2A2, DAPK1, DAPK2, DAPK3, DCLK1, DCLK2, DCLK3, DDR1, DDR2, DMPK, DSTYK,
DYRK1A, DYRK1B, DYRK2, EGFR, EIF2AK1, EIF2AK2, EIF2AK4, EPHA1, EPHA3, EPHA6, EPHA7, EPHB1, EPHB6, ERBB2, ERBB4, ERN1, FER, FES, FGFR1, FGFR2, FGFR3, FGFR4, FGR, FLT3, FLT4,
FRK, FYN, GAK, GRK1, GRK4, GRK7, HASP, HCK, HIPK1, HIPK2, HIPK3, HIPK4, HUNK, IGF1R, IKBKB, IKBKE, INSR, INSRR, IRAK1, IRAK3, IRAK4, ITK, JAK1, JAK2, JAK3,
KCC2D, KGP1, KGP2, KIT, KKCC1, KPCD, KPCD1, KPCD2, KPCD3, KPCE, LATS1, LATS2, LCK, LRRK2, LTK, LYN, M3K12, M3K13, M3K2, M4K1, M4K3, MAP3K10, MAP3K11, MAP3K14, MAP3K15,
MAP3K19, MAP3K3, MAP3K4, MAP3K7, MAP3K9, MAP4K2, MAP4K4, MAP4K5, MAPK10, MAPK15, MAPK7, MAPK8, MARK1, MARK2, MARK3, MARK4, MAST1, MELK, MERTK, MET, MINK1, MK09, MKNK1, MKNK2, MP2K1,
MP2K2, MP2K3, MP2K4, MP2K5, MP2K6, MST1, MUSK, MYLK, MYLK2, MYLK4, MYO3A, MYO3B, NDR1, NEK10, NEK2, NEK6, NEK7, NEK9, NIM1K, NTRK1, NTRK2, NTRK3, NUAK1, NUAK2, OSR1,
PAK1, PAK2, PAK3, PAK4, PAK5, PAK6, PDPK1, PFCDPK1, PGFRA, PGFRB, PHKG1, PHKG2, PI4KB, PIM1, PIM2, PIM3, PIP4K2B, PIP5K1A, PIP5K1C, PKAC, PKN1, PKN2, PKNB, PLK1, PLK2,
PLK3, PLK4, PRP4K, PTK2, PTK2B, PTK6, RET, RIOK1, RIOK2, RIOK3, ROCK1, ROCK2, ROS1, RPS6KA1, RPS6KA2, RPS6KA3, RPS6KA4, RPS6KA5, RPS6KA6, SBK1, SIK1, SIK2, SLC12A7, SLK, SNRK,
SRC, SRMS, SRPK1, SRPK2, SRPK3, STK10, STK11, STK16, STK17A, STK17B, STK24, STK26, STK3, STK32A, STK32B, STK32C, STK33, STK35, STK36, STK38L, STK39, SYK, TAOK1, TBK1, TEK,
TGFBR2, TIE1, TNIK, TNK1, TNK2, TSSK1B, TTK, TXK, TYK2, ULK1, ULK2, ULK3, VGFR1, VGFR2, WEE1, WEE2, YES1, ZAP70

Set: HG-14-10-04
